Organism: Homo sapiens
Source: Harmonizome dataset GAD Gene-Disease Associations
Set type: disease
Association: gene-disease associations curated from genetic association studies
Measurement: genetic association by data aggregation from genome-wide association and other genetic association studies

Genes (1):
AR

Gene set: benign prostatic hyperplasia
A non-cancerous nodular enlargement of the prostate gland. It is characterized by the presence of epithelial cell nodules, and stromal nodules containing fibrous and smooth muscle elements. It is the most common urologic disorder in men, causing blockage of urine flow.. A disease caused by hyperplastic process of non-transformed prostatic cells.|Increase in constituent cells in the PROSTATE, leading to enlargement of the organ (hypertrophy) and adverse impact on the lower urinary tract function. This can be caused by increased rate of cell proliferation, reduced rate of cell death, or both. (Experimental Factor Ontology, EFO_0000284)
